Hyperferritinemia
Homo sapiens, Rat Genome Database disease ontology annotations

A finding of elevated serum level of FERRITIN. It is often associated with IRON OVERLOAD, repeated blood transfusions, malignancy, iron metabolic syndromes, virus infection, liver injury or dysfunction, and renal failure. Hyperferritinemia in iron metabolic syndromes (e.g., Still's diseases, and HEMOPHAGOCYTIC SYNDROME) is referred to as dysmetabolic hyperferritinemia. (MESH)

Identifier: DOID:9001887
Synonyms: Dysmetabolic Hyperferritinemia; Elevated Serum Ferritin; Raised Serum Ferritin; Ultrahyperferritinemia
Parent terms: is a iron metabolism disease
Child terms with annotated genes: hyperferritinemia-cataract syndrome (2); ISOLATED HYPERFERRITINEMIA (1)
Evidence codes: IAGP association of genotype and phenotype

Genes annotated directly (1):
- STAB1 (stabilin 1): IAGP from ClinVar

Further genes annotated to more specific terms (2):
EYA1, FTL
